Organism: Homo sapiens
Source: Harmonizome dataset HMDB Metabolites of Enzymes
Set type: metabolite
Association: protein-metabolite associations by manual literature curation
Measurement: association by literature curation

Genes (34):
PLB1 MOGAT3 MOGAT1 CEL LIPE LIPF APOB LIPC LIPA CD36 APOC3 PNLIPRP1 LIPG DGAT1 APOE MGLL CETP APOA4 PNLIPRP2 MTTP CPT1B PNLIP LPL PNPLA4 MOGAT2
APOA5 APOA1 CES1 CPT1A SLC27A1 DGAT2 CPT2 PNPLA3 P4HB

Gene list: TG(14:0/20:2n6/o-18:0)
Link: http://www.hmdb.ca/metabolites/HMDB42600
